Corynebacterium striatum: curated Gene Ontology annotations
Source: UniProt-GOA
Evidence codes: EXP inferred from experiment

cysteine-S-conjugate beta-lyase activity (molecular function, GO:0047804)
- metC (Cysteine-S-conjugate beta-lyase): enables, EXP PMID:18515361; enables, EXP PMID:17191898
